# intrinsic cardiomyopathy

Organism: Homo sapiens
Source: Harmonizome dataset DISEASES Text-mining Gene-Disease Association Evidence Scores
Set type: disease
Association: gene-disease associations from automated text-mining of biomedical literature
Measurement: association by text-mining

A cardiomyopathy that is characterized as weakness in the muscle of the heart that is not due to an identifiable external cause. (Human Disease Ontology, DOID_0060036)

Genes (751):
MYBPC3, MYH6, MYH7, TNNT2, TPM1, LMNA, PLN, CSRP3, TNNI3, ACE, MYBPC2, DMD, TTN, NPPA, ADRB1, PKP2, SGCD, MYL3, MYL2, DNAH8, ACTC1, PRKAG2, LAMP2, RYR2, RBM20,
TAFAZZIN, NPPB, SCN5A, DSG2, JPH2, DSP, EMD, SCO2, JUP, MYOZ2, VCL, PTPN11, GAA, CASQ2, TPM3, APEH, ALMS1, GJA1, DSC2, CASQ1, MYPN, FXN, ATP2A2, TNF, TMEM70,
LDB3, TCAP, TNNI1, ANKRD1, SPIC, CACTIN, TTR, MYOM2, CRIP3, SRF, CXADR, SGCB, ITGB1BP2, GRB2, REN, OBSCN, FHOD3, DNAJC19, IGF1, GATA4, ACTN2, SLC25A6, RYR1, COX15, FHL1,
TIMP1, CAV3, ATP2C1, LRRC10, DNM2, BAG3, GLA, NEBL, MMP2, CYP11B2, ADRB2, DOLK, OPN3, CD4, ACADVL, RGS18, CRYAB, MMP9, ADCY2, SHOC2, MYL12A, IL6, MYEF2, AKT1, ABCC9,
MYOM1, SLC25A4, CRP, MMP1, NEXN, SGCA, COA5, ISM2, DSC3, GAPDH, TRIM63, GATAD1, AGL, CS, ATP11A, FHL2, COA6, MYLK4, COMMD4, MYL12B, CHRM2, MYOCD, SCO1, UBR5, EDN1,
TRDN, CTF1, NKX2-5, CDH2, FKRP, HLA-C, NOS3, PDLIM3, AGT, LIMS2, AGTR1, SOD2, RAVER1, ETV3, FIP1L1, TMEM43, TGFB1, HLA-A, TPTE, SMUG1, HRAS, SOS1, ACE2, ANXA6, MYL11,
MMP3, LIMS3, DMGDH, CD36, MYOZ1, DAG1, GNAQ, KCNIP2, HACD1, HLA-DOB, EIF1AY, TIMP4, MT-ATP8, GPX1, NDUFV2, TFAM, ANGEL1, EXTL1, P2RX1, HCN4, HRC, AGPAT2, NDUFB10, BMP10, SURF1,
CA5B, DTNA, COX10, TNC, OCM2, ACTA1, KCNQ1, BSCL2, ELP1, PPP3CB, TBX20, MEF2A, PPARGC1A, EYA4, AMPD1, MDH1, ADRA2C, SLC8A1, PMM2, MTOR, DNTT, IL1B, IRF2BPL, MYBPC1, FN1,
SCARB2, HTRA2, HDAC5, AARS2, CALR3, DAND5, STAT3, HADHA, ADRA1B, IRF6, GPX5, ALB, NCBP1, GPX4, RHOU, FHOD1, DES, MDH2, TSFM, CLCN1, UNC45B, HLA-DQB1, SPP1, ILK, MLC1,
GJA5, JUN, IL17D, MLIP, NFATC4, MGAM, INS, PRF1, MYOT, LMOD2, LAMA2, FABP3, CMA1, MB, DNAJA3, PPP2R5A, IL10, FKBP1A, ATP6V1G2, JPH1, TIMP3, EDNRA, C16orf82, HCN2, MYH7B,
CAMK2B, SLC22A5, RBMXL2, PRKD1, ACO2, MYH8, MYO6, SCARB1, BAX, HLA-DRB1, SLC25A20, CASP3, FOXD4, ALPK3, ZNF80, COX7A2, OCM, ERBB4, AKAP1, APLNR, PGM1, GPAA1, ADM, LDHA, ICAM1,
IL2RA, SARDH, CCL2, NPTX2, NDUFAF1, CREB1, COQ4, PIK3C2A, MINDY3, XK, HSPD1, ANO5, MYH3, TF, CD79A, UTRN, TIMP2, VASP, ANKRD2, HLA-DQA1, SRSF2, VCAM1, LCLAT1, ELAVL2, COQ8B,
PYGB, CAV1, HLA-DQA2, SACS, KCNH2, LMOD1, PYGL, PRAC1, CEBPD, MAPT, MTO1, GJC1, LIMS1, CELF2, CD68, PNPLA2, SLC2A12, IARS2, KCNJ11, TFB2M, HGS, TIMM17A, KNG1, CTSD, TEAD2,
MYLK, CAMK2D, RHOJ, PYGM, PPARG, BTNL9, PRDX3, AGK, ACTN1, PDGFRA, CAVIN4, MRPS22, CAT, CD34, PIDD1, COQ2, CTNNA2, XYLT1, FRMPD1, HSPB7, YWHAH, FUT2, POMT2, NFAT5, PDE4DIP,
FKTN, APEX2, COX7A1, RRM2, ACTB, DPP6, COQ9, ESRRG, MIR146A, WASH7P, PCLAF, MAP2K2, WASHC1, MAP2K1, CALR, IGLV2-8, WASH6P, AVP, HFE, TFB1M, FBN1, CALM1, SLC25A3, LAMB4, HDLBP,
NPPC, TNFSF8, CPLX4, SIRT1, TMOD2, GLS, DMPK, ACTG1, MAPK14, HLA-DQB3, KCNJ8, HSPA8, FPGT, MMP14, RAC3, GPR50, PPP1R1A, KCNA5, SYNE1, HADHB, OBSL1, KCNJ14, RAC1, ATG14, LPGAT1,
ALG12, MYH2, IGLV5-48, ACAD9, KCNH1, RNASEH2A, TBX5, CSRP2, CTSL, CLK1, GZMM, COQ6, CCN2, FASLG, VEGFA, CKM, UCN2, PER3, RRAGB, IMMT, IRX5, EOMES, TXNRD2, MOGAT1, B3GAT1,
GLS2, CALM3, CALM2, UBE2G1, RANBP17, IVD, TXN, BNIP3L, CMC4, IL17A, COL1A1, PHC1, IGLV1-50, DECR1, KCNE4, GSK3B, PNMA2, ADRA1D, CTNNA1, NRG1, YIPF1, MME, ISM1, ARHGEF4, SGCG,
FZR1, MMP13, COX17, ANXA5, NOTCH1, BECN1, MPI, PLAC8, VWF, GRK2, LATS2, RNASE3, HBD, SDHA, CXCL12, IRX4, SRC, NDUFA5, UNC5D, RCE1, LCK, TBCD, ZYX, CACNA1S, IGFBP3,
OPA3, HOPX, F2, IL2, TNFSF9, FGF16, SIRPA, SPTAN1, SDHAF1, ALG6, PRKCA, TNFRSF1B, TMOD1, CAVIN1, GDF15, IPO5, KCNE5, BCL2L1, NPL, THBS4, NMS, RRM1, RTN4, STRN, COL1A2,
B2M, CYP2E1, IGHMBP2, HDAC2, IGLV2-14, LMNB1, PDCD1, ERBB2, MRTFA, EFS, ALPG, ALPP, ALPL, TMPO, ECE1, EDN2, MAS1, NCOA6, DYSF, AK7, CD70, MSTN, UCP3, NOXA1, RANGRF,
TNFRSF1A, KCNK1, FTMT, CTNNAL1, MFN1, MYL6, SLC6A1, SDS, PRB2, RANBP3, OR5K2, PTMS, CTRL, TPM2, FOXRED1, CD58, LBR, MFAP5, PCMT1, RAB10, ACADS, MAPK8, VPREB1, SCX, EPX,
IL5, FGF9, IDS, SSNA1, ETV6, CCL18, FMN2, TNNC1, MYL9, HBB, NR0B1, IKBKG, HMX2, MYBPH, TRAPPC9, FKBP1B, RPS15A, ZSCAN1, TGFB3, HTR4, MYO1C, TNNT1, MRGPRE, MZF1, DTNB,
DIO3, TNNI2, RYR3, NFKBIL1, PRL, PATJ, SLN, TNNT3, CCR7, MYO1E, MYH1, APCS, MMUT, MYO15A, PCYT1A, AK6, CCNE2, IRAK1, TMPRSS15, DNAJC5, OPCML, FMN1, F13B, CDK11A, NTM,
HMOX2, TFAP2A, PTPN12, RPSA, PTPRD, COX8A, GREM2, LIG3, PVR, NID1, DRD2, PITX1, YARS2, EXTL3, WDFY2, COX11, ITGA8, OR10K2, TK2, ARRB1, GAN, TMOD4, INA, RING1, MAPK8IP1,
FLNC, MAD2L2, ATP6V0A2, LEF1, ABCC6, TP63, TFEB, PUS1, THUMPD1, FGD1, STRADA, SAA2, MAP2K7, PIP5K1B, VPS72, TES, AKAP9, SLC7A4, PFDN4, VPS11, SLC3A2, MUC4, LRPAP1, NDUFS7, SNTA1,
GYG1, PSEN2, RPS6, MEF2C, CD83, PRODH, KLF11, HCN1, RPS4Y1, NDUFV1, KCNJ4, CAMK2G, PDSS2, LAMA4, SCN2B, IFNA13, ASXL2, RPS6KA1, AK2, SP8, BNIP3, ESRRA, CDX2, TLR3, CLIC2,
ATP6AP1, TLR4, HTR2B, PSMA2, CHURC1, KRT9, DNASE1L3, DR1, XYLT2, HSPA4, MDM4, SRI, THBS2, SPARC, CHD4, RNF112, CCNI, IFNA2, SAR1A, MFN2, DHX15, EGLN3, ACSL3, KALRN, RAP2B,
GYS1, DDX3Y, EIF4G1, RAB1B, LOX, HCCS, PDGFC, EIF4A2, KCNJ5, CELF1, F8, TRPM3, CAVIN2, WAS, PLAT, STC1, EXOC2, ARF3, NOS2, SPEG, VPS13A, CTLA4, APOC3, LAMB2, COL3A1,
HBEGF, USP9Y, ESRP1, LAMB1, ATP5PO, PTP4A1, SLC6A2, ADAMTS1, WDR5, RBMY1A1, KCNE3, KCNJ12, MYOG, HSF1, USP5, IL12RB1, HDAC3, ITPR1, PDLIM5, TSPO, PROM1, DDX3X, SMC1A, PDHA1, CTNNA3,
FBN2
